Organism: Drosophila melanogaster
Source: Gene Ontology annotations
Aspect: molecular function
Further genes annotated only to more specific terms: 424
Evidence codes: IBA biological aspect of ancestor; IEA electronic annotation; IKR key residues; IMP mutant phenotype; ISM sequence model; ISS sequence or structural similarity; TAS traceable author statement

Genes annotated directly (17):
- Antdh (Antennal dehydrogenase): enables, ISM PMID:10187818
- CG12398 (uncharacterized protein): enables, IBA; ISS PMID:17498303
- CG12539 (uncharacterized protein): enables, IBA; ISS PMID:17498303
- CG18233 (uncharacterized protein): enables, ISM PMID:21672851
- CG45065 (uncharacterized protein): enables, IBA; ISS PMID:17498303
- CG9503 (uncharacterized protein): enables, IBA; ISS PMID:17498303
- CG9512 (uncharacterized protein): enables, IBA; ISS PMID:17498303
- CG9514 (uncharacterized protein): enables, IBA; ISS PMID:17498303
- CG9518 (uncharacterized protein): enables, IBA; ISS PMID:17498303
- CG9519 (uncharacterized protein): enables, IBA; ISS PMID:17498303
- CG9521 (uncharacterized protein): enables, IBA; ISS PMID:17498303
- CG9522 (uncharacterized protein): enables, IBA; ISS PMID:17498303
- fiz (fezzik): enables, IBA; ISS PMID:17498303
- ninaG (ninaG): enables, IMP PMID:16464863; IBA
- Qsox2 (Quiescin sulfhydryl oxidase 2): enables, IEA; ISS PMID:15345744
- spo (spook): enables, ISM PMID:16949568
- spok (spookier): enables, ISM PMID:16949568

Genes annotated directly: enables, IEA (112):
mt:Cyt-b Cpr ND-75 Pyroxd1 Prx6c Nox Prx6a Tmlh Qsox1 Qsox4 SdhA ND-24 Ssadh CG18808 Prx5 Trxr2 CG42331 Fdh Alr Cyt-b5-r CG7460 CG5946 FASN1 Hao PPO2
Aldh CG10748 CG30275 Mdh1 RnrS CG15093 CG10561 dare Sqor Ppox FASN3 SdhAL Prx3 P5CDh2 mt:CoII Pp2C1 Gmer CG10863 CG17896 CG6034 Sodh1 CG6661 CG16935 shop CG5653
CG17928 AIF cd CG8032 CG6083 Su(var)3-3 Sod1 CG5321 Prx1 Prx6b Aldh7A1 Duox T3dh SdhB ras CG4199 PPO3 PPO1 shps P5CDh1 CG14630 P5CS Dld ND-24L CG8665
CG12896 CG10700 CG12766 SdhBL Mtpalpha Adi1 Ldh Trxr1 CG10749 Mdh2 CG7737 CG9674 CG14882 CG13334 CG17199 CG11257 CG10512 Akr1B Drat Sodh2 CG9436 Had1 ry bb8 Aldh-III
Prx2 CG10814 Had2 CG31075 Sod3 Prx4 Gdh Nos CG10211 CG2767 FASN2 CG10638

Genes annotated directly: enables, IBA (23):
- CG10165 (uncharacterized protein)
- CG10337 (uncharacterized protein)
- CG13077 (uncharacterized protein)
- CG13078 (uncharacterized protein)
- CG13284 (uncharacterized protein)
- CG31809 (uncharacterized protein)
- CG31810 (uncharacterized protein)
- CG3592 (uncharacterized protein)
- CG41378 (uncharacterized protein)
- CG6012 (uncharacterized protein)
- CG6142 (uncharacterized protein)
- CG7484 (uncharacterized protein)
- CG8888 (uncharacterized protein)
- CG9427 (uncharacterized protein)
- Coq6 (Coenzyme Q6)
- Eo (Ecdysone oxidase)
- GILT1 (Gamma-interferon-inducible lysosomal thiol reductase 1)
- GILT2 (Gamma-interferon-inducible lysosomal thiol reductase 2)
- GILT3 (Gamma-interferon-inducible lysosomal thiol reductase 3)
- Gld (Glucose dehydrogenase)
- Kua (Kua)
- RFeSP (Rieske iron-sulfur protein)
- spidey (spidey)

Genes annotated directly: enables, IEA; IBA (18):
- AOX2 (Aldehyde oxidase 2)
- Mco4 (Multicopper oxidase 4)
- CG18547 (uncharacterized protein)
- nvd (neverland)
- Iyd (Iodotyrosine deiodinase)
- nemy (no extended memory)
- Mco1 (Multicopper oxidase 1)
- CG7914 (uncharacterized protein)
- stw (straw)
- Mco3 (Multicopper oxidase 3)
- AOX1 (Aldehyde oxidase 1)
- CG1275 (uncharacterized protein)
- CG3397 (uncharacterized protein)
- AOX3 (Aldehyde oxidase 3)
- CG13667 (uncharacterized protein)
- CG17221 (uncharacterized protein)
- CG12224 (uncharacterized protein)
- AOX4 (Aldehyde oxidase 4)

Shown not to apply (2):
- LBR (Lamin B receptor): enables, IKR PMID:15054108
- Adhr (Adh-related): enables, TAS PMID:8170369; TAS PMID:9155028

GO term: oxidoreductase activity
Catalysis of an oxidation-reduction (redox) reaction, a reversible chemical reaction in which the oxidation state of an atom or atoms within a molecule is altered. One substrate acts as a hydrogen or electron donor and becomes oxidized, while the other acts as hydrogen or electron acceptor and becomes reduced.
Identifier: GO:0016491
Synonyms: redox activity
Parent terms: is a catalytic activity
Child terms with annotated genes: monooxygenase activity (111); steroid dehydrogenase activity (14); oxidoreductase activity, acting on CH-OH group of donors (132); oxidoreductase activity, acting on the CH-CH group of donors (40); oxidoreductase activity, acting on the CH-NH2 group of donors (12); oxidoreductase activity, acting on the CH-NH group of donors (21); oxidoreductase activity, acting on NAD(P)H (31); oxidoreductase activity, acting on other nitrogenous compounds as donors (3); oxidoreductase activity, acting on a sulfur group of donors (49); oxidoreductase activity, acting on a heme group of donors (3); oxidoreductase activity, acting on diphenols and related substances as donors (9); oxidoreductase activity, acting on peroxide as acceptor (43); oxidoreductase activity, acting on single donors with incorporation of molecular oxygen (9); oxidoreductase activity, acting on paired donors, with incorporation or reduction of molecular oxygen (182); oxidoreductase activity, acting on superoxide radicals as acceptor (4); oxidoreductase activity, acting on metal ions (15); oxidoreductase activity, acting on CH or CH2 groups (5); oxidoreductase activity, acting on iron-sulfur proteins as donors (2); oxidoreductase activity, acting on the aldehyde or oxo group of donors (44); oxidoreductase activity, acting on X-H and Y-H to form an X-Y bond (1); dioxygenase activity (67)
